Organism: Bos taurus
Source: Gene Ontology annotations
Aspect: biological process
Evidence codes: IEA electronic annotation

Genes annotated directly (1):
- NEDD4 (NEDD4 E3 ubiquitin protein ligase): involved in, IEA

GO term: formation of structure involved in a symbiotic process
The progression of an organism from an initial condition to a later condition, occurring when the organism is in a symbiotic interaction.
Identifier: GO:0044111
Parent terms: is a biological process involved in interspecies interaction between organisms
